# protein methylesterase activity

Organism: Mus musculus
Source: Gene Ontology annotations
Aspect: molecular function
Evidence codes: IBA biological aspect of ancestor; IEA electronic annotation; ISO sequence orthology; ISS sequence or structural similarity

Catalysis of the reaction: protein amino acid methyl ester + H2O = protein amino acid + methanol.

Genes annotated directly (2):
- Dph7 (diphthamine biosynethesis 7): enables, ISO PMID:23486472
- Ppme1 (protein phosphatase methylesterase 1): enables, IEA; ISS; IBA; ISO

Identifier: GO:0051723
Synonyms: protein carboxylic ester hydrolase activity
Parent terms: is a carboxylic ester hydrolase activity; is a catalytic activity, acting on a protein
